# positive regulation of type IV hypersensitivity

Organism: Sus scrofa
Source: Gene Ontology annotations
Aspect: biological process
Evidence codes: IDA direct assay; IEA electronic annotation

Any process that activates or increases the frequency, rate or extent of type IV hypersensitivity, a type of inflammatory response.

Genes annotated directly (1):
- ZP3 (zona pellucida glycoprotein 3): involved in, IDA PMID:15579591; IEA

Identifier: GO:0001809
Synonyms: up regulation of type IV hypersensitivity; up-regulation of type IV hypersensitivity; upregulation of type IV hypersensitivity
Parent terms: is a regulation of type IV hypersensitivity; is a positive regulation of T cell mediated immunity; is a positive regulation of hypersensitivity
Regulates: positively regulates type IV hypersensitivity
